Organism: Homo sapiens
Source: Probes & Drugs

Targets (7):
- SENP6 (SUMO specific peptidase 6): biochemical pActivity 5.2
- SENP8 (SUMO peptidase family member, NEDD8 specific): biochemical pActivity 4.47
- NPC1 (NPC intracellular cholesterol transporter 1): biochemical pActivity 5.5
- CASP3 (caspase 3): biochemical pActivity 4.8
- SENP7 (SUMO specific peptidase 7): biochemical pActivity 4.65
- MAPT (microtubule associated protein tau): biochemical pActivity 4.8
- RORC (RAR related orphan receptor C): biochemical pActivity 5.52

Compound: PD229986
